# mitotic DNA damage checkpoint (GO:0044773)

Organism: Caenorhabditis elegans
Source: WormEnrichr library GO Biological Process GeneRIF
Set type: genes linked to the term through PubMed papers that mention both

Genes (10):
rad-51, lrr-1, ztf-8, plk-1, drh-3, clk-2, cdk-1, top-3A, cul-2, him-6
